Organism: Homo sapiens
Source: Enrichr library DisGeNET
Set type: genes associated with a disease
Resource: https://www.disgenet.org

Genes (140):
- ABCA4 (ATP binding cassette subfamily A member 4)
- ACOX1 (acyl-CoA oxidase 1)
- ADGRV1 (adhesion G protein-coupled receptor V1)
- AGBL5 (AGBL carboxypeptidase 5)
- AHI1 (Abelson helper integration site 1)
- AIPL1 (AIP like 1 HSP90 co-chaperone)
- ARHGEF18 (Rho/Rac guanine nucleotide exchange factor 18)
- ARL2BP (ARF like GTPase 2 binding protein)
- ARL6 (ARF like GTPase 6)
- ATF6 (activating transcription factor 6)
- BBIP1 (BBSome interacting protein 1)
- BBS1 (Bardet-Biedl syndrome 1)
- BBS10 (Bardet-Biedl syndrome 10)
- BBS12 (Bardet-Biedl syndrome 12)
- BBS2 (Bardet-Biedl syndrome 2)
- BBS4 (Bardet-Biedl syndrome 4)
- BBS5 (Bardet-Biedl syndrome 5)
- BBS7 (Bardet-Biedl syndrome 7)
- BBS9 (Bardet-Biedl syndrome 9)
- BEST1 (bestrophin 1)
- CA4 (carbonic anhydrase 4)
- CACNA1F (calcium voltage-gated channel subunit alpha1 F)
- CAPN5 (calpain 5)
- CDH23 (cadherin related 23)
- CDHR1 (cadherin related family member 1)
- CEP290 (centrosomal protein 290)
- CEP78 (centrosomal protein 78)
- CERKL (CERK like autophagy regulator)
- CFAP418 (cilia and flagella associated protein 418)
- CHM (CHM Rab escort protein)
- CIB2 (calcium and integrin binding family member 2)
- CLRN1 (clarin 1)
- CNGA1 (cyclic nucleotide gated channel subunit alpha 1)
- CNGA3 (cyclic nucleotide gated channel subunit alpha 3)
- CNGB1 (cyclic nucleotide gated channel subunit beta 1)
- CNGB3 (cyclic nucleotide gated channel subunit beta 3)
- CRB1 (crumbs cell polarity complex component 1)
- CRX (cone-rod homeobox)
- DHDDS (dehydrodolichyl diphosphate synthase subunit)
- EYS (EGF-like photoreceptor maintenance factor)
- FAM161A (FAM161 centrosomal protein A)
- FSCN2 (fascin actin-bundling protein 2, retinal)
- GDF6 (growth differentiation factor 6)
- GNAT2 (G protein subunit alpha transducin 2)
- GNB5 (G protein subunit beta 5)
- GUCA1A (guanylate cyclase activator 1A)
- GUCA1B (guanylate cyclase activator 1B)
- GUCY2D (guanylate cyclase 2D, retinal)
- HADHA (hydroxyacyl-CoA dehydrogenase trifunctional multienzyme complex subunit alpha)
- HARS1 (histidyl-tRNA synthetase 1)
- HGSNAT (heparan-alpha-glucosaminide N-acetyltransferase)
- IDH3B (isocitrate dehydrogenase (NAD(+)) 3 non-catalytic subunit beta)
- IFT140 (intraflagellar transport 140)
- IFT172 (intraflagellar transport 172)
- IFT27 (intraflagellar transport 27)
- IMPDH1 (inosine monophosphate dehydrogenase 1)
- IMPG2 (interphotoreceptor matrix proteoglycan 2)
- IQCB1 (IQ motif containing B1)
- KCNJ13 (potassium inwardly rectifying channel subfamily J member 13)
- KIZ (kizuna centrosomal protein)
- KLHL7 (kelch like family member 7)
- LCA5 (lebercilin LCA5)
- LRAT (lecithin retinol acyltransferase)
- LZTFL1 (leucine zipper transcription factor like 1)
- MAK (male germ cell associated kinase)
- MERTK (MER proto-oncogene, tyrosine kinase)
- MKKS (MKKS centrosomal shuttling protein)
- MKS1 (MKS transition zone complex subunit 1)
- MT-TS2 (mitochondrially encoded tRNA serine 2 (AGU/C))
- MYO7A (myosin VIIA)
- NEK2 (NIMA related kinase 2)
- NMNAT1 (nicotinamide nucleotide adenylyltransferase 1)
- NOTCH3 (notch receptor 3)
- NPHP1 (nephrocystin 1)
- NR2E3 (nuclear receptor subfamily 2 group E member 3)
- NRL (neural retina leucine zipper)
- OFD1 (OFD1 centriole and centriolar satellite protein)
- PCARE (photoreceptor cilium actin regulator)
- PCDH15 (protocadherin related 15)
- PCYT1A (phosphate cytidylyltransferase 1A, choline)
- PDE6A (phosphodiesterase 6A)
- PDE6B (phosphodiesterase 6B)
- PDE6C (phosphodiesterase 6C)
- PDE6G (phosphodiesterase 6G)
- PDE6H (phosphodiesterase 6H)
- PDZD7 (PDZ domain containing 7)
- PEX1 (peroxisomal biogenesis factor 1)
- PEX12 (peroxisomal biogenesis factor 12)
- PGAP1 (post-GPI attachment to proteins inositol deacylase 1)
- PIEZO2 (piezo type mechanosensitive ion channel component 2)
- PNPLA6 (patatin like domain 6, lysophospholipase)
- POGZ (pogo transposable element derived with ZNF domain)
- POMGNT1 (protein O-linked mannose N-acetylglucosaminyltransferase 1 (beta 1,2-))
- PRCD (photoreceptor disc component)
- PROM1 (prominin 1)
- PRPF3 (pre-mRNA processing factor 3)
- PRPF31 (pre-mRNA processing factor 31)
- PRPF4 (pre-mRNA splicing tri-snRNP complex factor PRPF4)
- PRPF6 (pre-mRNA processing factor 6)
- PRPF8 (pre-mRNA processing factor 8)
- PRPH2 (peripherin 2)
- RBP3 (retinol binding protein 3)
- RD3 (RD3 regulator of GUCY2D)
- RDH12 (retinol dehydrogenase 12)
- REEP6 (receptor accessory protein 6)
- RGR (retinal G protein coupled receptor)
- RHO (rhodopsin)
- RLBP1 (retinaldehyde binding protein 1)
- RNF216 (ring finger protein 216)
- ROM1 (retinal outer segment membrane protein 1)
- RP1 (RP1 axonemal microtubule associated)
- RP2 (RP2 activator of ARL3 GTPase)
- RP9 (RP9 pre-mRNA splicing factor)
- RPE65 (retinoid isomerohydrolase RPE65)
- RPGR (retinitis pigmentosa GTPase regulator)
- RPGRIP1 (RPGR interacting protein 1)
- RS1 (retinoschisin 1)
- SAG (S-antigen visual arrestin)
- SCAPER (S-phase cyclin A associated protein in the ER)
- SDCCAG8 (SHH signaling and ciliogenesis regulator SDCCAG8)
- SEMA4A (semaphorin 4A)
- SLC7A14 (solute carrier family 7 member 14)
- SNRNP200 (small nuclear ribonucleoprotein U5 subunit 200)
- SPATA7 (spermatogenesis associated 7)
- SUCLA2 (succinate-CoA ligase ADP-forming subunit beta)
- TIMM8A (translocase of inner mitochondrial membrane 8A)
- TOPORS (TOP1 binding arginine/serine rich protein, E3 ubiquitin ligase)
- TRIM32 (tripartite motif containing 32)
- TRPM1 (transient receptor potential cation channel subfamily M member 1)
- TTC8 (tetratricopeptide repeat domain 8)
- TUB (TUB bipartite transcription factor)
- TULP1 (TUB like protein 1)
- USH1C (USH1 protein network component harmonin)
- USH1G (USH1 protein network component sans)
- USH2A (usherin)
- VSX1 (visual system homeobox 1)
- WDPCP (WD repeat containing planar cell polarity effector)
- WHRN (whirlin)
- ZNF408 (zinc finger protein 408)
- ZNF513 (zinc finger protein 513)

Gene list: Electroretinogram abnormal
